AMANTADINE HYDROCHLORIDE
Homo sapiens, DGIdb

Targets (9):
- EHMT2 (euchromatic histone lysine methyltransferase 2): DTC
- GRIN1 (glutamate ionotropic receptor NMDA type subunit 1): inhibitor; ChEMBL
- GRIN2A (glutamate ionotropic receptor NMDA type subunit 2A): blocker, inhibitor; ChEMBL, GuideToPharmacology
- GRIN2B (glutamate ionotropic receptor NMDA type subunit 2B): blocker, inhibitor; ChEMBL, GuideToPharmacology
- GRIN2C (glutamate ionotropic receptor NMDA type subunit 2C): blocker, inhibitor; ChEMBL, GuideToPharmacology
- GRIN2D (glutamate ionotropic receptor NMDA type subunit 2D): blocker, inhibitor; ChEMBL, GuideToPharmacology
- GRIN3A (glutamate ionotropic receptor NMDA type subunit 3A): inhibitor; ChEMBL
- GRIN3B (glutamate ionotropic receptor NMDA type subunit 3B): inhibitor; ChEMBL
- SLC22A1 (solute carrier family 22 member 1): PharmGKB
